Organism: Homo sapiens
Source: Gene Ontology annotations
Aspect: molecular function
Evidence codes: IEA electronic annotation

Genes annotated directly (2):
- RDH5: enables, IEA
- RDH16: enables, IEA

GO term: 11-cis-retinol dehydrogenase (NAD+) activity
Catalysis of the reaction: 11-cis-retinol--[retinol-binding protein] + NAD+ = 11-cis-retinal--[retinol-binding protein] + NADH + H+.
Identifier: GO:0106429
Parent terms: is a alcohol dehydrogenase (NAD+) activity
